# Hereditary multiple osteochondromas

Organism: Homo sapiens
Source: Enrichr library Rare Diseases AutoRIF ARCHS4 Predictions
Set type: genes associated with a disease
Resource: https://amp.pharm.mssm.edu/geneshot/

Genes (200):
CKAP4, NCOR2, SH3BP4, AKT1, SLC12A4, ATP2A2, ACTN1, TBC1D9B, TBC1D2B, PLCG1, UBR4, KIRREL1, GTF3C1, LAMC1, MPRIP, MYH9, CCAR2, ATN1, APP, CNOT12, FLNA, ITGB5, IGF2R, TIMP2, RRBP1,
ZSWIM8, SH3PXD2A, NDST1, TFE3, TGOLN2, PLXNA1, PBX2, FURIN, FKBP10, AFF4, CLIP2, CHPF2, GRINA, LAMP1, FBXL19, SNX33, PTK7, NACC2, TSPAN9, SDF4, LRP10, P4HB, TNS3, STRN4, SLC39A7,
SUPT6H, ABL1, SERPINH1, PLEKHM2, OSMR, UPF1, SH3PXD2B, FAM168A, ARHGEF2, HNRNPUL1, ACTN4, RAB11FIP5, MAP4, ADGRA2, CTNND1, ABCC1, ITGB1, SLC4A2, CLPTM1, CHMP4B, ZC3H7B, GANAB, PRRC2A, SZRD1, ISY1-RAB43,
TRIO, TTYH3, BCAR1, APLP2, SELENON, ARHGEF11, ERF, FSTL1, GNB1, CAPNS1, COL16A1, NACC1, SREBF2, KIF13A, HTRA1, HDLBP, EXOC7, PXDC1, TMEM127, MYOF, POFUT2, ADD1, WDR1, CDC42BPB, MAPKAPK2,
TMEM63B, GPC1, ATRN, PXDN, PRRC2B, NOP9, COL18A1, CIC, ARHGAP31, SEC61A1, SKI, HUWE1, FOSL2, CLIC4, SMG5, FAM168B, PTPRK, ACIN1, COL5A1, GPR107, MMP14, MLEC, PHRF1, MYO1C, ARHGEF17,
DAB2IP, TMEM184B, LASP1, TPM4, CTDSP2, BLTP2, ATP2B4, DYNC1H1, ANO6, DAPK3, MGAT4B, KDM5C, MOGS, NIBAN2, INPPL1, NFE2L1, NID1, DAG1, INF2, NOTCH2, RAD23B, BAG6, PTPN23, ARHGAP35, ATXN7L3,
ECE1, INTS1, CTNNA1, LAMB1, ADAM9, HEG1, TLN1, NOMO1, GBF1, MRC2, PNPLA6, PLXNB2, MINK1, MEGF8, PIP5K1C, SEC16A, ANKRD52, NUMA1, SH3BP5L, ZDHHC5, NUCB1, CD81, EIF4G1, AP3D1, PICALM,
SPTBN1, LRP1, LAMB2, SURF4, H6PD, GALNT2, AFAP1, CDC50A, HTT, SCAF1, RAB35, TM9SF3, SEPTIN9, B4GALT5, TAOK2, DVL3, APH1A, CYFIP1, CTIF, DENND5A, TRIP12, FLII, SPTAN1, SBF1, EFEMP2
